cerebellum
Danio rerio, ZFIN single-gene phenotypes, by affected structure or process

Brain structure derived from the anterior hindbrain, and perhaps including posterior midbrain. The cerebellum plays a role in somatic motor function, the control of muscle tone, and balance. In zebrafish, with the exception of the cerebellum, the ventral remainder of the metencephalon can be separated only arbitrarily from the more caudal myelencephalic portion of the medulla oblongata and thus these are not distinguished here.

Identifier: ZFA:0000100
Parent terms: is a anatomical entity; is a multi-tissue structure; part of hindbrain
Child terms with annotated genes: corpus cerebelli (30); medial octavolateralis nucleus (1); vestibulolateralis lobe (1); valvula cerebelli (29); cerebellar white matter (1)
Aspect: zebrafish anatomy

Genes whose perturbation gives this phenotype (134):
- unm_ta53b: (degenerate) unm_ta53b<ta53b/ta53b> ZDB-PUB-970210-19
- cep290 (centrosomal protein 290): (organization quality) WT + MO1-cep290 ZDB-PUB-060517-14
- asy: (granule cell decreased amount) asy<rk13/rk13> ZDB-PUB-090422-9; (granule cell decreased amount) asy<rk12/rk12> ZDB-PUB-090422-9; (Purkinje cell decreased amount) asy<rk12/rk12> ZDB-PUB-090422-9; 1 more
- dagla (diacylglycerol lipase, alpha): (axon morphology) WT + MO1-dagla ZDB-PUB-160915-7
- gau: (granule cell decreased amount) gau<rk16/rk16> ZDB-PUB-090422-9; (Purkinje cell decreased amount) gau<rk16/rk16> ZDB-PUB-090422-9
- cep55l (centrosomal protein 55 like): (hypoplastic) zf195Tg + MO3-cep55l ZDB-PUB-170308-10
- exosc9 (exosome component 9): (absent) rw0Tg + MO1-exosc9 ZDB-PUB-180508-10; (absent) rw0Tg + CRISPR2-exosc9 ZDB-PUB-180508-10; (decreased size) exosc9<cu202/cu202> ZDB-PUB-200613-4
- unm_ty85a: (degenerate) unm_ty85a<ty85a/ty85a> ZDB-PUB-970210-19
- ankle2 (ankyrin repeat and LEM domain containing 2): (decreased size) ankle2<oi5/oi5> (AB) ZDB-PUB-220809-14
- ppm1e (protein phosphatase, Mg2+/Mn2+ dependent, 1E): (apoptotic) WT + MO1-ppm1e ZDB-PUB-061229-2
- oprm1 (opioid receptor, mu 1): (apoptotic) WT + MO1-oprm1 ZDB-PUB-130201-17
- rplp0 (ribosomal protein, large, P0): (decreased thickness) AB + MO1-rplp0 ZDB-PUB-061229-22
- pcare1 (photoreceptor cilium actin regulator 1): (shape) WT + MO1-pcare1 ZDB-PUB-160401-9; (size) WT + MO1-pcare1 ZDB-PUB-160401-9; (morphology) WT + CRISPR1-pcare1 ZDB-PUB-160401-9
- ddb1 (damage specific DNA binding protein 1): (apoptotic process increased occurrence) ddb1<m863/m863> ZDB-PUB-150801-8
- tars2 (threonyl-tRNA synthetase 2, mitochondrial): (decreased distribution) vu19Tg + MO1-tars2 (NHGRI-1) ZDB-PUB-230716-47; (decreased size) vu19Tg + MO1-tars2 (NHGRI-1) ZDB-PUB-230716-47
- unm_tp230: (degenerate) unm_tp230<tp230/tp230> ZDB-PUB-970210-19
- unm_tm81: (degenerate) unm_tm81<tm81/tm81> ZDB-PUB-970210-19
- cwf19l1 (CWF19 like cell cycle control factor 1): (morphology) WT + MO1-cwf19l1 ZDB-PUB-141102-2
- unm_ts276f: (degenerate) unm_ts276f<ts276f/ts276f> ZDB-PUB-970210-19
- ccm2 (CCM2 scaffold protein): (brain vasculature morphology) y1Tg + CRISPR1-ccm2 + CRISPR2-ccm2 + CRISPR3-ccm2 + CRISPR4-ccm2 ZDB-PUB-210521-4
- smc3 (structural maintenance of chromosomes 3): (necrotic) AB + MO1-smc3 ZDB-PUB-061108-9; (necrotic) AB + MO2-smc3 ZDB-PUB-061108-9
- rps29 (ribosomal protein S29): (aplastic) AB + MO1-rps29 ZDB-PUB-061229-22
- rbm7 (RNA binding motif protein 7): (structure) rw0Tg + MO1-rbm7 ZDB-PUB-160520-7; (Purkinje cell distributed) rw0Tg + MO1-rbm7 ZDB-PUB-160520-7
- lepa (leptin a): (dorsal region morphology) WT + MO2-lepa ZDB-PUB-120802-10
- ift54 (intraflagellar transport 54): (axon spatial pattern) traf3ip1<tp49d/tp49d> ZDB-PUB-240613-8; (malformed) traf3ip1<tp49d/tp49d> ZDB-PUB-240613-8; (axon neuron projection quality) traf3ip1<tp49d/tp49d> ZDB-PUB-240613-8; 1 more
- unm_ty103a: (degenerate) unm_ty103a<ty103a/ty103a> ZDB-PUB-970210-19
- clpb (ClpB family mitochondrial disaggregase): (morphology) WT + MO1-clpb ZDB-PUB-150120-3; (axon degenerate) WT + MO1-clpb ZDB-PUB-150120-3; (axon morphology) WT + MO1-clpb ZDB-PUB-150120-3
- fgf8a (fibroblast growth factor 8a): (aplastic) fgf8a<ti282a/ti282a> ZDB-PUB-970210-15; (aplastic) fgf8a<ti282a/ti282a> ZDB-PUB-990507-9; (morphology) fgf8a<ti282a/ti282a> ZDB-PUB-081031-1; 4 more
- apc (APC regulator of WNT signaling pathway): (morphology) apc<zf134/zf134> ZDB-PUB-090319-17; (dorsal region curved) apc<zf134/zf134> ZDB-PUB-090429-13; (dorsal region increased size) apc<zf134/zf134> ZDB-PUB-090429-13; 2 more
- gjd2b (gap junction protein delta 2b): (decreased amount) gjd2b<ncb215/ncb215> (IND) ZDB-PUB-210805-2; (decreased amount) IND + MO1-gjd2b ZDB-PUB-210805-2; (synapse area density) gjd2b<ncb215/ncb215> (IND) ZDB-PUB-210805-2
- unm_tl17e: (degenerate) unm_tl17e<tl17e/tl17e> ZDB-PUB-970210-19
- rps3 (ribosomal protein S3): (aplastic) AB + MO1-rps3 ZDB-PUB-061229-22
- smo (smoothened, frizzled class receptor): (physical object quality) smo<b641/b641> ZDB-PUB-080422-14
- unm_tc294a: (degenerate) unm_tc294a<tc294a/tc294a> ZDB-PUB-970210-19
- ercc8 (ERCC excision repair 8, CSA ubiquitin ligase complex subunit): (Purkinje cell decreased amount) csa<rk11/rk11> ZDB-PUB-090422-9; (granule cell decreased amount) csa<rk11/rk11> ZDB-PUB-090422-9
- nrg1 (neuregulin 1): (eurydendroid cell decreased amount) vu12Tg + MO1-nrg1 ZDB-PUB-081114-9
- cdkl5 (cyclin dependent kinase like 5): (decreased volume) cdkl5<sa21938/sa21938>; knu3Tg ZDB-PUB-211217-11
- caska (calcium/calmodulin dependent serine protein kinase a): (cerebellar white matter decreased amount) AB + MO2-caska ZDB-PUB-180426-12
- klf8 (KLF transcription factor 8): (morphology) WT + MO1-klf8 ZDB-PUB-141223-6; (apoptotic process increased occurrence) WT + MO1-klf8 ZDB-PUB-141223-6; (cell proliferation in hindbrain decreased occurrence) WT + MO1-klf8 ZDB-PUB-141223-6; 6 more
- mgo: (aplastic) mgo<pt11/pt11>; pt10Tg ZDB-PUB-090324-9
- tpp1 (tripeptidyl peptidase I): (absent) TL + MO2-tpp1 ZDB-PUB-130423-4; (absent) tpp1<sa11/sa11> ZDB-PUB-130423-4
- ap1m3 (adaptor related protein complex 1 subunit mu 3): (morphology) AB + MO1-ap1m3 ZDB-PUB-131115-9
- cad (carbamoyl-phosphate synthetase 2, aspartate transcarbamylase, and dihydroorotase): (decreased size) cad<sl23/sl23> ZDB-PUB-140113-22; (structure) cad<sl23/sl23> ZDB-PUB-140113-22
- auts2a (activator of transcription and developmental regulator AUTS2 a): (neuron decreased amount) knu3Tg + MO1-auts2a ZDB-PUB-130201-20
- gemin5 (gem nuclear organelle associated protein 5): (decreased size) gemin5<it343/it343> ZDB-PUB-210928-14
- caskb (calcium/calmodulin dependent serine protein kinase b): (cerebellar white matter decreased amount) AB + MO1-caskb ZDB-PUB-180426-12
- otud4 (OTU deubiquitinase 4): (decreased size) WT + MO2-otud4 ZDB-PUB-130610-12
- prdm13 (PR domain containing 13): (Purkinje cell decreased amount) prdm13<sa16464/sa16464> (AB) ZDB-PUB-220408-11
- rp1l1a (rp1 like 1a): (morphology) WT + CRISPR1-rp1l1a ZDB-PUB-160401-9
- nf1a (neurofibromin 1a): (neoplasm neoplastic) nf1a<zf3453a/zf3453a>; zf3453Tg (AB) ZDB-PUB-201208-50
- znf536 (zinc finger protein 536): (Bergmann glial cell decreased distribution) znf536<ck109a/ck109a> ZDB-PUB-240209-9; (GABAergic neuron decreased distribution) znf536<ck109a/ck109a> ZDB-PUB-240209-9; (decreased distribution) znf536<ck109a/ck109a> ZDB-PUB-240209-9; 1 more
- zuw: (granule cell decreased amount) zuw<rk15/rk15> ZDB-PUB-090422-9; (Purkinje cell decreased amount) zuw<rk15/rk15> ZDB-PUB-090422-9
- rpl6 (ribosomal protein L6): (decreased thickness) AB + MO1-rpl6 ZDB-PUB-061229-22
- rps15 (ribosomal protein S15): (decreased thickness) AB + MO1-rps15 ZDB-PUB-061229-22
- foxl1 (forkhead box L1): (degenerate) WT + MO1-foxl1 ZDB-PUB-061222-15
- drs: (granule cell decreased amount) drs<rk14/rk14> ZDB-PUB-090422-9; (Purkinje cell decreased amount) drs<rk14/rk14> ZDB-PUB-090422-9
- rec: (degenerate) rec<te356a/te356a> ZDB-PUB-970210-19
- chmp1a (charged multivesicular body protein 1A): (decreased volume) WT + MO1-chmp1a ZDB-PUB-121012-1; (decreased amount) chmp1a<zf4111/+> ZDB-PUB-231004-64; (granule cell decreased amount) chmp1a<zf4111/+> ZDB-PUB-231004-64; 2 more
- chp1 (calcineurin like EF-hand protein 1): (hypoplastic) ml2Tg + MO1-chp1 ZDB-PUB-180131-3
- aoi: (apoptotic) aoi<tr222d/tr222d> ZDB-PUB-970210-19
- dfd: (degenerate) dfd<tj241a/tj241a> ZDB-PUB-970210-19
- blc: (degenerate) blc<ts23/ts23> ZDB-PUB-970210-19; (degenerate) blc<ty89/ty89> ZDB-PUB-970210-19; (degenerate) blc<th204b/th204b> ZDB-PUB-970210-19
- sgsh (N-sulfoglucosamine sulfohydrolase (sulfamidase)): (autophagosome increased amount) sgsh<mnu301/mnu301> (TU) ZDB-PUB-210603-38; (lysosome increased amount) sgsh<mnu301/mnu301> (TU) ZDB-PUB-210603-38
- chm (CHM Rab escort protein): (granule cell decreased amount) chm<rk10/rk10> ZDB-PUB-090422-9; (Purkinje cell decreased amount) chm<rk10/rk10> ZDB-PUB-090422-9; (apoptotic) chm<rk10/rk10> (TL) ZDB-PUB-170224-2
- arl13b (ARF like GTPase 13B): (decreased amount) arl13b<hi459Tg/hi459Tg> ZDB-PUB-200820-2
- vars2 (valyl-tRNA synthetase 2, mitochondrial): (edematous) AB/TU + MO1-vars2 ZDB-PUB-220710-9
- dhcr7 (7-dehydrocholesterol reductase): (neuron decreased amount) dhcr7<oi14/oi14>; rw0130aTg ZDB-PUB-240417-4; (cholesterol decreased amount) AB/TL + MO1-dhcr7 ZDB-PUB-201021-15; (decreased area) dhcr7<oi14/oi14> ZDB-PUB-240417-4
- furina (furin, paired basic amino acid cleaving enzyme a): (degenerate) furina<tg419/tg419> ZDB-PUB-970210-19
- mib1 (MIB E3 ubiquitin protein ligase 1): (decreased amount) mib1<hi904Tg/hi904Tg> ZDB-PUB-101018-27
- npc2.1 (NPC intracellular cholesterol transporter 2, tandem duplicate 1): (Purkinje cell distributed) npc2.1<waw302/waw302> (TL) ZDB-PUB-210515-9; (Purkinje cell structure) npc2.1<waw302/waw302> (TL) ZDB-PUB-210515-9
- rps3a (ribosomal protein S3A): (aplastic) AB + MO1-rps3a ZDB-PUB-061229-22
- gabra2a (gamma-aminobutyric acid type A receptor subunit alpha2a): (increased amount) AB + MO1-gabra2a ZDB-PUB-171113-12; (absent) AB + MO1-gabra2a ZDB-PUB-171113-12; (decreased amount) AB + MO1-gabra2a ZDB-PUB-171113-12
- thap11 (THAP domain containing 11): (axon extension disrupted) WT + MO1-thap11 ZDB-PUB-170428-1
- unm_tq235b: (degenerate) unm_tq235b<tq235b/tq235b> ZDB-PUB-970210-19
- unm_tc233b: (degenerate) unm_tc233b<tc233b/tc233b> ZDB-PUB-970210-19
- roraa (RAR-related orphan receptor A, paralog a): (decreased area) WT + CRISPR1-roraa ZDB-PUB-181212-28; (decreased area) WT + MO2-roraa ZDB-PUB-181212-28; (has fewer parts of type Purkinje cell) nl1Tg + MO1-roraa ZDB-PUB-181212-28; 5 more
- brf1b (BRF1 general transcription factor IIIB subunit b): (disorganized) WT + MO3-brf1b ZDB-PUB-150107-3; (disorganized) WT + CRISPR1-brf1b ZDB-PUB-150107-3; (axon morphology) WT + MO3-brf1b ZDB-PUB-150107-3; 2 more
- plxna1a (plexin A1a): (hypoplastic) sb2Tg + MO2-plxna1a ZDB-PUB-210601-8
- uba5 (ubiquitin-like modifier activating enzyme 5): (mitochondrion degenerate) uba5<mnu11/mnu11> (TU) ZDB-PUB-231204-11; (neuron apoptotic) uba5<mnu11/mnu11> (TU) ZDB-PUB-231204-11
- sfpq (splicing factor proline/glutamine-rich): (neuron spatial pattern) sfpq<kg41/kg41>; ot1Tg ZDB-PUB-170411-8
- unm_tg279: (degenerate) unm_tg279<tg279/tg279> ZDB-PUB-970210-19
- ca8 (carbonic anhydrase 8 (inactive)): (decreased size) AB + MO1-ca8 ZDB-PUB-121102-22; (morphology) AB + MO1-ca8 ZDB-PUB-121102-22
- van: (degenerate) van<ty6d/ty6d> ZDB-PUB-970210-19
- ccdc32 (coiled-coil domain containing 32): (decreased area) WT + CRISPR1-ccdc32 ZDB-PUB-200422-157; (decreased area) WT + CRISPR2-ccdc32 ZDB-PUB-200422-157
- rps4x (ribosomal protein S4 X-linked): (aplastic) AB + MO1-rps4x ZDB-PUB-061229-22
- unm_tc31: (degenerate) unm_tc31<tc31/tc31> ZDB-PUB-970210-19
- toe1 (target of EGR1, exonuclease): (morphology) AB/TU + MO2-toe1 ZDB-PUB-170117-3; (neuron decreased amount) AB/TU + MO2-toe1 ZDB-PUB-170117-3; (neuron decreased amount) AB/TU + MO1-toe1 ZDB-PUB-170117-3; 2 more
- cacna1c (calcium voltage-gated channel subunit alpha1 C): (decreased distribution) cacna1c<biz102/biz102> ZDB-PUB-230707-39
- rpl38 (ribosomal protein L38): (decreased thickness) AB + MO1-rpl38 ZDB-PUB-061229-22
- yug: (degenerate) yug<tc1/tc1> ZDB-PUB-970210-19
- nr2f1a (nuclear receptor subfamily 2, group F, member 1a): (absent) nr2f1a<el512/el512> ZDB-PUB-171122-3
- atl1 (atlastin GTPase 1): (disorganized) WT + MO1-atl1 + MO2-atl1 + MO3-atl1 ZDB-PUB-101018-16
- ptpro (protein tyrosine phosphatase receptor type O): (decreased size) AB + MO2-ptpro ZDB-PUB-130211-5
- ncapg2 (non-SMC condensin II complex, subunit G2): (hypoplastic) WT + CRISPR1-ncapg2 ZDB-PUB-190105-10; (hypoplastic) WT + MO1-ncapg2 ZDB-PUB-190105-10
- znhit3 (zinc finger, HIT-type containing 3): (structure) nl1Tg + MO1-znhit3 ZDB-PUB-170324-1; (axon degenerate) WT + CRISPR1-znhit3 ZDB-PUB-170324-1; (structure) WT + MO1-znhit3 ZDB-PUB-170324-1; 5 more
- nup93 (nucleoporin 93): (apoptotic) nup93<hi4Tg/hi4Tg> ZDB-PUB-970207-3
- unm_tc11a: (degenerate) unm_tc11a<tc11a/tc11a> ZDB-PUB-970210-19
- atoh1c (atonal bHLH transcription factor 1c): (glutamatergic neuron decreased amount) atoh1c<fh367/fh367> ZDB-PUB-180321-2; (decreased amount) atoh1c<fh367/fh367>; fh430Tg; s1999tTg ZDB-PUB-180321-2
- sacs (sacsin molecular chaperone): (decreased area) sacs<irc1/irc1>; bz6Tg ZDB-PUB-210828-33
- slc16a2 (solute carrier family 16 member 2): (hypoplastic) WT + MO3-slc16a2 ZDB-PUB-140513-223
- vrk1 (VRK serine/threonine kinase 1): (decreased diameter) vrk1<zf4093/zf4093> (AB) ZDB-PUB-230712-36; (decreased area) vrk1<zf4093/zf4093> (AB) ZDB-PUB-230712-36
- tbc1d23 (TBC1 domain family, member 23): (decreased size) AB + MO2-tbc1d23 ZDB-PUB-170822-8; (morphology) knu3Tg + MO1-tbc1d23 ZDB-PUB-191022-12; (morphology) WT + MO1-tbc1d23 ZDB-PUB-191022-12; 2 more
- rpl28 (ribosomal protein L28): (aplastic) AB + MO1-rpl28 ZDB-PUB-061229-22
- sim2 (SIM bHLH transcription factor 2): (oligodendrocyte decreased distribution) zf3660Tg; zf3661Tg + MO2-sim2 (AB) ZDB-PUB-220220-7; (decreased distribution) zf3660Tg; zf3661Tg + MO2-sim2 (AB) ZDB-PUB-220220-7
- gba1 (glucosylceramidase beta 1): (microglial cell increased amount) gba1<sh391/sh391> ZDB-PUB-190416-4
- unm_tj229g: (degenerate) unm_tj229g<tj229g/tj229g> ZDB-PUB-970210-19
- ahr2 (aryl hydrocarbon receptor 2): (spatial pattern) ahr2<uab147/uab147> ZDB-PUB-221217-2
- sec61a1a (SEC61 translocon subunit alpha 1a): (has extra parts of type neuron) sec61a1a<c163/c163> (AB) ZDB-PUB-111011-18
- exosc3 (exosome component 3): (structure) rw0Tg + MO1-exosc3 ZDB-PUB-160520-7; (Purkinje cell distributed) rw0Tg + MO1-exosc3 ZDB-PUB-160520-7
- itgav (integrin subunit alpha V): (malformed) WT + MO2-itgav ZDB-PUB-100929-2; (malformed) WT + MO3-itgav ZDB-PUB-100929-2; (malformed) WT + MO1-itgav ZDB-PUB-100929-2
- neo1a (neogenin 1a): (morphology) WT + MO2-neo1a ZDB-PUB-040415-3
- ednraa (endothelin receptor type Aa): (serotonin increased amount) ednraa<tj262/tj262> (AB) ZDB-PUB-190301-5
- rps15a (ribosomal protein S15a): (decreased thickness) AB + MO1-rps15a ZDB-PUB-061229-22
- nog1 (noggin 1): (decreased size) WT + MO1-nog1 ZDB-PUB-080212-1; (decreased size) WT + MO2-nog1 ZDB-PUB-080212-1
- unm_te322: (degenerate) unm_te322<te322/te322> ZDB-PUB-970210-19
- rps19 (ribosomal protein S19): (decreased thickness) AB + MO1-rps19 ZDB-PUB-061229-22
- mia2 (MIA SH3 domain ER export factor 2): (increased amount) mia2<mw91/mw91>; mil1Tg ZDB-PUB-210114-16
- pou5f3 (POU domain, class 5, transcription factor 3): (aplastic) pou5f3<m216/m216> (AB) ZDB-PUB-970210-15; (aplastic) pou5f3<m216/m216> (AB) ZDB-PUB-970210-11; (aplastic) pou5f3<m308/m308> (AB) ZDB-PUB-970210-11; 1 more
- nop56 (NOP56 ribonucleoprotein homolog): (decreased distribution) nop56<sa12582/sa12582> ZDB-PUB-220827-10; (decreased size) nop56<sa12582/sa12582> ZDB-PUB-220827-10; (absence of anatomical entity) nop56<sa12582/sa12582> ZDB-PUB-220827-10; 1 more
- met (MET proto-oncogene, receptor tyrosine kinase): (apoptotic process increased occurrence) WT + MO1-met + MO2-met ZDB-PUB-141223-6; (neuron decreased amount) knu3Tg + MO1-met + MO6-met ZDB-PUB-090914-33; (cerebellar granule cell decreased amount) WT + MO1-met + MO6-met ZDB-PUB-090914-33
- cfdp1 (chromatin remodeling protein CFDP1): (cerebellar granule cell differentiation decreased process quality) cfdp1<rk17/rk17> ZDB-PUB-210515-13; (regulation of cerebellar granule cell precursor proliferation decreased process quality) cfdp1<rk17/rk17> ZDB-PUB-210515-13; (regulation of mitotic metaphase/anaphase transition decreased process quality) cfdp1<rk17/rk17> ZDB-PUB-210515-13; 13 more
- rps8a (ribosomal protein S8a): (aplastic) AB + MO1-rps8a ZDB-PUB-061229-22
- ric1 (RIC1 homolog, RAB6A GEF complex partner 1): (posterior margin has fewer parts of type neuron) ric1<m641/m641> (AB) ZDB-PUB-200115-5; (decreased size) ric1<m641/m641> (AB) ZDB-PUB-200115-5; (decreased size) ric1<m713/m713> (AB) ZDB-PUB-200115-5; 3 more
- disc1 (DISC1 scaffold protein): (eurydendroid cell decreased amount) vu12Tg + MO1-disc1 ZDB-PUB-081114-9; (increased distribution) disc1<biz101/biz101> ZDB-PUB-230707-39
- brd: (degenerate) brd<tc265z/tc265z> ZDB-PUB-970210-19; (degenerate) brd<ty103z/ty103z> ZDB-PUB-970210-19; (degenerate) brd<tp41z/tp41z> ZDB-PUB-970210-19; 6 more
- npc1 (Niemann-Pick disease, type C1): (Purkinje cell decreased amount) npc1<ihb334/ihb334> ZDB-PUB-180614-18; (ganglioside GM1 increased amount) AB/TL + MO1-npc1 ZDB-PUB-201021-15; (cholesterol increased amount) AB/TL + MO1-npc1 ZDB-PUB-201021-15
- pycr1b (pyrroline-5-carboxylate reductase 1b): (hemorrhagic) WT + MO1-pycr1b ZDB-PUB-170214-54
- unm_ty17e: (degenerate) unm_ty17e<ty17e/ty17e> ZDB-PUB-970210-19
- rplp2b (ribosomal protein, large P2b): (decreased thickness) AB + MO1-rplp2b ZDB-PUB-061229-22
- unm_tt227d: (degenerate) unm_tt227d<tt227d/tt227d> ZDB-PUB-970210-19
- exosc8 (exosome component 8): (Purkinje cell distributed) rw0Tg + MO2-exosc8 ZDB-PUB-160520-7; (structure) rw0Tg + MO2-exosc8 ZDB-PUB-160520-7; (decreased size) exosc8<cu201/cu201> ZDB-PUB-200613-4
- peli1b (pellino E3 ubiquitin protein ligase 1b): (decreased size) WT + MO1-peli1b ZDB-PUB-190205-11
- pax2a (paired box 2a): (absent) pax2a<tu29a/tu29a> ZDB-PUB-970210-15; (absent) pax2a<tb21/tb21> ZDB-PUB-970210-15; (absent) pax2a<tb21/tb21> ZDB-PUB-980916-3; 6 more
- rpl11 (ribosomal protein L11): (aplastic) AB + MO1-rpl11 ZDB-PUB-061229-22

Further genes annotated to more specific terms (22):
- abhd12 (abhydrolase domain containing 12, lysophospholipase)
- ankk1 (ankyrin repeat and kinase domain containing 1)
- atg4da (autophagy related 4D, cysteine peptidase a)
- atxn7 (ataxin 7)
- col4a5 (collagen type IV alpha 5 chain)
- col4a6 (collagen, type IV, alpha 6)
- dab1a (DAB adaptor protein 1a)
- dag1 (dystroglycan 1)
- dyrk1aa (dual-specificity tyrosine-(Y)-phosphorylation regulated kinase 1A, a)
- gle1 (GLE1 RNA export mediator)
- nde1 (nudE neurodevelopment protein 1)
- pgap3 (post-GPI attachment to proteins phospholipase 3)
- polr3b (polymerase (RNA) III (DNA directed) polypeptide B)
- pomt2 (protein-O-mannosyltransferase 2)
- prmt8b (protein arginine methyltransferase 8b)
- reln (reelin)
- sil1 (SIL1 nucleotide exchange factor)
- snx14 (sorting nexin 14)
- srpk3 (SRSF protein kinase 3)
- stub1 (STIP1 homology and U-Box containing protein 1)
- vldlr (very low density lipoprotein receptor)
- vps41 (VPS41 subunit of HOPS complex)
